Organism: Homo sapiens
Source: Harmonizome dataset Klijn et al., Nat. Biotechnol., 2015 Cell Line Gene CNV Profiles
Set type: cell line
Association: gene-cell line associations by copy number variation of gene across cell lines
Measurement: copy number variation by microarray

High copy number (1642):
ZEB1-AS1 LOC100505502 EFCAB12 SNORA7B MBD4 RPL32P3 ODAD2 SVIL2P COX17 POPDC2 NME9 DBR1 ARMC8 IL20RB MRAS PXYLP1 CDV3 IFT122 ZEB1 SLC9A9 TNIK TMEM212 SLC7A14 FNDC3B MIR3919
OTOL1 PLCH1 TIPARP-AS1 TIPARP LOC100507537 MME GPR149 PA2G4P4 LINC00886 MLF1 DHX36 ARHGEF26-AS1 SHOX2 LXN ARHGEF26 ZIC4 EIF5A2 RPL22L1 LYZL2 SERPINI2 NPHP3-AS1 LINC02877 CLDN11 SI SERPINI1
IQCJ SLITRK3 GOLIM4 SLC2A2 MIR569 MIR5704 SLC33A1 NCK1 GFM1 PLXND1 H1-8 RHO MRPL3 SNORA58 CDC50CP ESYT3 FOXL2NB FOXL2 DNAJC13 ZBTB38 PRR23A PRR23B PRR23C ALG1L2 TRH
BPESC1 ACAD11 ARVP6125 FAM86HP PISRT1 GHSR TMCC1 PLD1 WDR49 SSR3 MIR4789 ZIC1 LOC440982 MISO1 NPHP3-ACAD11 RSRC1 LINC00881 LINC00880 PTX3 SLC66A1LP LEKR1 CCNL1 VEPH1 ZBBX CPNE4
EGFEM1P JCAD MAP3K8 LRRC77P ACKR4 UBA5 TMCC1-DT IQCJ-SCHIP1 BCHE PCCB P2RY1 MBNL1 TMEM14EP PRKCI SKIL RAP2B GPR160 PHC3 LOC100128164 SEC62 SAMD7 SLC35G2 LRRC31 LRRC34 LRRIQ4
MYNN TERC ACTRT3 ZNF438 NEK11 SVIL OR5AC2 MIR1263 C18ORF21 NUDT16L2P NUDT16 COL6A6 PIK3R4 MSL2 OR5H14 OR5H1 MIR187 MIR3929 PLSCR4 BFSP2 ACP3 MIR3975 KY MIR551B PDCD10
NPHP3 MIR604 GOLGA2P6 MTPAP MIR4788 ANAPC13 CEP63 CEP70 STAG1 SCHIP1 AADACP1 AADACL2 MECOM PLSCR1 AADAC ATP2C1 ASTE1 NAALADL2 LOC339874 DIPK2A MBNL1-AS1 LINC01192 PIK3CB LOC256374 FAIM
PTCHD3P1 SLC9A9-AS1 OR5H15 LOC100507663 KCNAB1 PLSCR2 LOC440981 SLC49A4 H1-10-AS1 GALNT1 LOC646730 ATP1B3 MIR938 RPRD1A MPP7 GPR87 P2RY13 SUCNR1 SIAH2 MED12L ERICH6 WAC LINC00837 WAC-AS1 BAMBI
P2RY14 LOC100129550 LOC100507389 PAQR9 ELP2 CHST2 SLC39A6 PLOD2 HLTF GYG1 HLTF-AS1 RNF7 GRK7 RARRES1 AGTR1 GMPS CLRN1 CPB1 MIR3118-3 HPS3 CPA3 LOC100287290 RASA2 MIR3118-2 MIR3118-1
ANKRD20A12P LBR LOC100507461 P2RY12 GPR171 KCNAB1-AS2 LOC100289361 CLRN1-AS1 TFDP2 ANKUB1 U2SURP EIF2A SERP1 SELENOT COMMD2 RNF13 PCOLCE2 IGSF10 GK5 NMD3 PFN2 LOC646903 TMEM183BP SPTSSB TPRG1
PLSCR5 TM4SF4 WWTR1 KCNAB1-AS1 IL12A TM4SF18 TMEM108 TPRG1-AS2 CP ATR MIR15B TRIM59 MIR16-2 SMC4 IFT80 C3orf80 EPC1 XRN1 MFSD1 LINC00578 LINC01014 TM4SF1 TBL1XR1 LINC01208 WWTR1-AS1
TRPC1 PLS1 PPM1L B3GALNT1 TSC22D2 KPNA4 SCARNA7 LRRC47 ARL14 CEP104 FLJ46066 LOC100507661 NLGN1 PRDM16 KCNMB2 SMIM1 MIR5186 NDUFB5 MRPL47 ATP11B ACTL6A LINC01134 USP13 SPATA16 DFFB
C1orf174 AGAP4 CCDC27 ZMAT3 KCNMB3 MIR4251 TBC1D23 MIR944 WASHC2C GFOD3P PIK3CA THSD7B ZNF639 PEX5L TP73 KYNU PEX5L-AS2 LINC01346 PRDM16-DT ACTRT2 PPP2R3A GLUD1P2 SHLD2P1 MFN1 GNB4
ZFAND4 ARHGEF16 MEGF6 MIR4296 AGAP7P NCEH1 PARGP1 CTBP2 EXOSC10 RNF207 ICMT ENAH SRM MASP2 NAALADL2-AS3 TNFSF10 MIR128-1 LCT LOC100507600 MCM6 UBXN4 DARS1 WRAP73 TPRG1L PRDM2
TTC34 RPL22 ICMT-DT HES3 MTOR GPR153 UBIAD1 ANGPTL7 MTOR-AS1 MIR551A LOC284661 H6PD PEX10 RER1 LOC100130071 PDPN ACOT7 LHPP SYT15 MTHFR TARDBP CASZ1 HNMT NPHP4 CXCR4
FAM25C PTPN20 FRMPD2B BMS1P1 OAT KIAA2013 LOC100506255 NKX1-2 CLCN6 NPPA NPPA-AS1 ECT2 GPRIN2 R3HCC1 TPTE C1orf167 FBXO2 NPPB CLSTN1 DISP3 ZRANB1 FBXO44 PLOD1 YY1P2 PIK3CD
CHD5 RNU5E-1 OR13A1 AADACL3 CIROZ MMEL1 MAD2L2 DRAXIN FBXO6 MIR34A HES2 PRXL2B AGTRAP MARCHF8 GPR157 NPY4R ALOX5 MIR1913 MIR4689 LOC100506504 CTXN1 MAP2K7 SNAPC2 MORN1 LOC100507156
FAAP20 TIMM44 LOXL2 TNFRSF8 LOC100129534 CHMP7 TMEM240 AJAP1 SSU72 CFAP107 FAM53B LRRC8E ATAD3A LOC115110 TNFRSF14 MIR4252 ESPN PRAMEF11 PRAMEF1 PRKCZ HES5 ATAD3B LOC727721 PANK4 PLEKHG5
PER3 CFAP74 VAMP3 GABRD FRMPD2 RETN TRAPPC5 FCER2 SPSB1 MCEMP1 RBP3 ATAD3C ZNF488 NXPH2 KCNAB2 LOC100129476 KLHL21 SNORA59A DFFA CORT CENPS-CORT SLC6A19 CENPS PEX14 PRAMEF12
SLC2A5 ENO1-AS1 ENO1 AADACL4 DHRS3 ELAVL1 PHF13 TAS1R1 ZBTB48 UTS2 MIR3156-1 ANKRD30BP3 SPOPL TNFRSF10A NOL9 DTWD2 TNFRSF10A-DT TNFRSF10D EEF1AKMT2 ABRAXAS2 GLIS1 VPS13D UQCC3 UBXN1 MFN2
PRAMEF7 PRAMEF10 C11ORF48 PRAMEF22 PRAMEF6 MIIP PRAMEF4 TMEM52 PIK3CD-AS1 CALML6 PRAMEF2 ARHGAP22 TNFRSF25 DEPP1 LOC649330 HNRNPCL1 LRRC10B MIR4488 SKI LOC645010 THAP3 CLEC4M GANAB INTS5 CSKMT
SNORA57 RASSF4 AURKAIP1 LOC148413 MRPL20 CCNL2 DNAJC11 INTS11 CLEC4G MXRA8 VWA1 ANKRD65 TMEM278 RSU1P2 FNDC10 MIB2 CD209 SLC2A7 DVL1 MMP23B MYO1F MIR1244-2 LYPLA2P2 FLJ22184 SLC25A33
TMEM201 SLC45A1 ZNF22-AS1 PLCH2 SLC44A2 LINC00842 SAMD11 CDK11A ICAM4 CA6 NKX2-6 OLFM2 PLEKHN1 ACAP3 CTNNBIP1 MIR4632 PDE4A CDC37 MIR1181 TNFRSF1B PRAMEF26 B3GAT3 ROM1 MTA2 EML3
AP1M2 CDKN2D KRI1 NOC2L TYK2 LINC00473 ICAM5 SDIM1 CLEC4GP1 PUSL1 HNRNPA1P33 DNM2 TAS1R3 CPTP MIR4417 LRRC38 PGD ENTPD4 LINC00602 TNFRSF10C GDF2 GDF10 KEAP1 KIF1B LOC100287934
LOC100132287 OR4F29 FAM87B WASH7P LOC100288069 MTND2P28 LOC100133331 LOC729737 OR4F16 OR4F5 DDX11L1 MIR1302-2 LOC100653296 FAM138A SLC35E2A MSMB ICAM1 PRAM1 TUT1 LOC254896 LOC286059 ATG4D ZNF414 MMP23A UBE2J2
EVI5L MIR5706 DMXL1 LOC100505887 ILF3-DT KLHL17 SCNN1D PIN1 ZNF22 NADK NDC1 B3GALT6 NKX3-1 CSTF2T UBE4B YIPF1 LOC400736 PRAMEF19 PRAMEF16 PRAMEF17 PRAMEF14 PRAMEF15 LOC391003 PRAMEF5 PRAMEF8
PRAMEF9 PRAMEF20 MIR4748 ERRFI1 ILF3 LOC100506022 RPLP0P2 AHNAK PRKG1 FERMT3 CDK11B FKBP2 TRPT1 NUDT22 VEGFB DNAJC4 S1PR5 EEF1G MIR1238 GNB1 TNFRSF9 CARM1 C19orf38 PLCB3 PARK7
LZIC FBXL12 TMEM72 NMNAT1 STC1 MDGA2 TIMM29 YIPF2 SMARCA4 PPP1R14B SDF4 SYT7 LINC00115 C1QTNF12 HNRNPM SLC6A9 SLC25A37 PRKCSH ODAD3 RNF220 MAPK8 LOC100130417 STIP1 PRAMEF25 CFAP91
MIR5697 TP63 SLC35E2B ADAMTS10 AGAP9 CTSLP2 FAM25G ANXA8 BMS1P2 RBP7 FXN MAMDC2-AS1 BSCL2 LRRN4CL HNRNPUL2-BSCL2 UBL5 BAD LDLR DIO1 MIR5584 CCDC88B MIR1273D TRMT112 KCNK4 CATSPERZ
PRDX5 ESRRA GPR137 MIR638 QTRT1 MIR605 TRAPPC10 GNG3 TMEM223 TMEM179B NXF1 TMED1 MIR199A1 SSBP3 ZGLP1 HYI SZT2 MED8 HNRNPUL2 ICAM3 LINC01128 IPO13 PRKACG ARTN TTC9C
PPAN-P2RY11 P2RY11 PPAN SNORD105 SNORD105B EIF3G RGL3 RAB3D EPOR SWSAP1 TMEM205 CCDC159 PLPPR2 LOC284600 PERM1 TSPAN16 B4GALT2 CCDC24 DPH2 ATP6V0B TAF6L RAVER1 RDH8 CNN1 ECSIT
ELOF1 ISG15 SLC1A7 TNFRSF4 TRABD2B CCL25 RORB FDX2 IFT25 MIR5589 PIP5K1B ELAVL3 C3P1 TRPM6 HNRNPCL2 LRRC42 HES4 ZBTB3 POLR2G MROH7-TTC4 MROH7 TNFRSF18 TMEM125 C1orf210 CDC20
MPL ELOVL1 TIE1 NRXN2 RASGRP2 TNFRSF10B AP1M1 FAM32A RAB8A SNRNP200 CIAO1 TMEM127 STARD7-AS1 STARD7 FAM41C PTPRF DMRTB1 ERI3 STX5 CD320 RPS28 NDUFA7 ZNF653 PGM5 CFAP95
COL5A3 CFAP95-DT FAM151A TUT4 TJP2 RPS6KA4 PRPF38A ORC1 TTLL10 AGBL4 FADS3 HSH2D CDC42BPG RAB3IL1 MRPL4 AGRN CC2D1B ST3GAL3 FBN3 ABHD17B FOXE3 LOC100505555 PYGM SPC24 ACOT11
DMAP1 DNMT1 S1PR2 SHFL ANGPTL6 SRSF11 LRRC40 C9orf85 CEMIP2 PABIR1 CIB3 ADRA2B ASTL DUSP2 ZFYVE9 ANGPTL8 DOCK6 TMEM53 PGM5-AS1 KANK2 MARCHF2 NCAPH ITPRIPL1 SSBP3-AS1 CERS4
TMEM131 KANK3 TMEM252 SGMS1 ZFAND5 RAB11B MIR4999 RAB11B-AS1 LINC00342 ACP5 ANKRD36C DAGLA TCEANC2 SEMA5B SLC44A5 MACROD1 TAL1 TMC1 MIR4322 ZNF846 ANGPTL4 CFAP57 FOXD2 FOXD2-AS1 LMAN2L
LDLRAD1 TMEM59 MIR4781 EHD1 FAF1 TTC4 SLC7A1 GPAT2 FAHD2CP EXT1 COL11A1 ELAVL4 TTLL10-AS1 MARK2 MRPL37 LINC01504 SLC25A3P1 FLRT1 KDM4A LOC100129999 SF1 RCOR2 TPM4 TMEM250 LINC00536
C2orf92 ACTR1B ENTREP1 TTC39A ANKRD13C FBXW10B TMEM72-AS1 PODN CDRT15P2 SCGB1A1 FADS2 ZAP70 OSBPL9 PRLR GPX7 SART1 MEIS3P1 KTI12 TXNDC12 LINC01426 C8B BTF3L4 A1CF FER1L5 SCP2
CYP4F2 ASAH2B ZYG11B MED30 TSGA10IP CPT2 PARS2 MYRF TTC22 LOC100506123 ACTL9 MAP4K2 CYP4F8 ANKRD36B RNU6-45P COX8A NAA40 OTUB1 SLC5A9 RNU2-1 WDR74 RNU2-2 SLC22A12 CARNMT1 C9orf40
LRP8 OSTF1 SKINT1L TMEM258 FEN1 FADS1 MIR611 MIR1908 C8A MAGOH CIMAP2 MIR429 MIR200A MIR200B CZIB LOC100507564 GDA ARMH1 COX5B CDKN2C KANSL3 RAB3B CYP4A11 USP24 ASRGL1
SCGB1D4 SLC22A11 CYP4Z2P NRDC PAN3 KDM4A-AS1 C11orf68 DRAP1 RNF223 MIR761 ECHDC2 MEN1 EXOSC6 TBC1D26 CDCP2 ZNF286A LINC00661 ZNF136 EIF1AD LOC100653200 CYB5R5 ZYG11A DMRTA2 TNFAIP8 SPINDOC
FCSK NMRK1 ZNF625 MIR1237 LINC00905 DDX19B SNHG1 SNORD30 SNORD31 SNORD22 SNORD25 SNORD27 SNORD26 SNORD29 SNORD28 SLC3A2 SLC2A1-DT ZNF625-ZNF20 AARS1 RNF11 MIR4421 PAN3-AS1 C9orf57 ATG2A RAVER2
SLC22A6 COG4 LOC100506083 DDX19A MYRF-AS1 TRIM16 LINC00853 CYP4B1 PDZK1IP1 AK4 DHCR24 SCGB1D1 HS2ST1 LCN12 FAHD2B LCNL1 CLIC3 PTGDS PAXX EPS15 STIL AGPAT3 CYP4F11 CYP4F3 C1orf159
ST3GAL2 CYP4Z1 C1orf185 SOD1 PRXL2A ZNF44 SHISAL2A ALDH1A1 SLC2A1 COA7 ABCA2 LOC100652967 MIR1273F MIR5095 MIR1273G LOC150051 ITGB1 RTN3 LINC01342 SELENOF LINC00160 DNMT3L CMPK1 BEST1 ZNF20
SCAF4 LOC100129473 DNAJC21 RNU6-23P ATPAF1 TSPAN14 AGXT2 MIR192 MIR194-2 PLAAT3 ATG4C CYP4X1 ZNF788P CCDC7 CHRM1 ZFTA ANKRD13C-DT GPHA2 PPP2R5B SNX15 ARL2-SNX15 SAC3D1 SCGB2A1 ICOSLG ARID5A
NEURL3 NAALADL1 SPSB4 EBNA1BP2 CST6 BANF1 CATSPER1 PLAAT2 FLT1 MIR140 SMG1P7 INCENP LINC01140 DNAJB4 ZNF763 CFAP144 ZNF878 ZNF433 CYP4A22 ZNF844 ZNF700 AARD ZNF69 C1QTNF3 SCGB1D2
SCGB2A2 GTF3A MTIF3 RAD1 BRIX1 VWA3B FAAH NSUN4 RNU6-82P PCSK9 CACHD1 P3H1 SNORD45A RABGGTB SNORD45C SNORD45B FTH1 ERMAP ROR1 ACADM BTBD8 JAK1 LOC399900 MIR580 LMBRD2
FLT3 PLPP3 GLMN UGT3A1 SLC30A8 CLEC18A MIR3671 MIR101-1 ATL3 FYB2 TEX38 RPAP2 ZNF563 MTUS2-AS1 SAMD12-AS1 LOC646719 AIRE CCN1 LINC00544 DNAJC6 EIF3H OR10H4 LOC100507521 MAJIN PRKAA2
ARL2 BATF2 LOC100507634 EPHX4 SNORD111B TRPS1 MSH4 GFI1 CAMTA1 RNU5D-1 RNU5F-1 CDCA5 VPS51 TM7SF2 ZNHIT2 FAU TTC23L LOC100506406 ZNF691 SVBP LPAR3 ZFPL1 MRPL49 CATSPERH LOC100129924
TMEM61 C1orf50 MRNIP C1orf146 BSND RNPC3 PGM1 MAML1 LOC100506076 MKNK1 KLF17 ANKRD36 MGAT4B MOB3C ZNF799 CLEC18C CNGA3 UGT3A2 ZNF442 USP12 USPL1 PDXDC2P EFCAB14-AS1 SNORD102 SNORA27
RPL21 HNRNPA1P10 EFCAB14 RASL11A FUBP1 ARHGAP12 POLR1D UROD HECTD3 NFIA MCOLN2 HUNK ZNF627 HIVEP3 GAL3ST3 MCOLN3 SKP2 YBX1 ASB17 SIX2 CLDN19 LEPROT DIRAS3 BRDT MIR4422
ADGRL2 TBC1D9B UQCRH SNORD46 SNORD55 SNORD38A KIF2C SNORD38B RPS8 LMO4 LRRC41 SQSTM1 SNORD111 CHCHD6 MKNK1-AS1 BEST4 SH3GLB1 LYZL1 LTC4S MIR1229 CLCA3P EIF2B3 ODF2L KIF5B SHISA2
ZNF833P WASF3 LINC01364 EVI5 EBF1 ZSWIM5 JUN-DT UTP23 RAD21 RAD21-AS1 MIR3610 EFCAB7 DLEU2L LNX2 ITGB3BP ZNF443 TTC1 LOC100507664 ANGPTL3 P3H2 ZNF823 GNG12-AS1 ZNF709 CTH SSX2IP
ASTN2-AS1 SYVN1 OMA1 LRIG2 LOC100129138 SPATA6 C1orf141 PLK3 LINC01555 MIR4794 C1orf87 PTCH2 RPF1 KNCN DYNLT4 FGGY CTSW GIPC2 FOSL1 RAD54L SLC46A3 GNG5 HSD52 NEXN RPE65
DKK1 PRKG1-AS1 ANXA1 NEXN-AS1 HMGB1 MIER1 GSX1 CYP2J2 HOOK1 LINC00297 ANXA2 BTBD19 ALOX5AP LINC00159 CLCA2 CDK8 AMY1C AMY1B SF3B3 CLCA4 RNF6 SLC35D1 GPR12 DDAH1 SYDE2
JUN TACSTD2 LINC00426 ZNF439 ZNF491 ZNF441 ZNF440 DOCK7 RNU6-63P MIR4423 DNAI3 UBL3 SAMD12 PPIH LINC00427 RNU6-53P USP1 PDE4B PDS5B DNAJA1P5 POMP FAAHP1 SAMD13 DNASE2B PIGK
NRP1 FIBP LURAP1 DNAH14 CCDC85B LINC00398 FAM25BP ANXA8L1 OLFM3 SPATA1 CTBS OSMR MIGA1 PWWP2A KLHL27 AK5 ADRA1B DMBX1 PIK3R3 MAPRE2 RBM15 AKR7A2P1 SLC16A1 PTBP2 LINC00466
ZNHIT6 MAST2 SUSD6 EPHA6 C1orf52 NASP LOC646626 BCL10 SERBP1 CLCA1 POMGNT1 IL12RB2 TMEM69 LEPR SLC16A1-AS1 TGFBR3 CCDC17 HSPH1 PRKACB LOC643441 UOX TOE1 MUTYH TSPAN1 BEND5
FAM25HP CCDC30 SLC16A4 MUS81 EFEMP2 HPDL GADD45A ZNF397 URAD GPBP1L1 LOC100132481 CFL1 PDPR DPYD-AS1 N4BP2L2 CANX MAGI3 HFM1 LOC440600 PPIEL TESK2 ST6GALNAC5 MICOS10P1 COLEC10 MIR4445
LINC01144 N4BP2L2-IT2 ZSCAN30 LINC00545 N4BP2L1 ZNF271P ZNF24 ALG6 PATJ ZNF396 LOC729970 INO80C TM2D1 LOC100289511 WLS MIR137HG CDC7 DEPDC1 SNORD21 USP33 AKR1A1 MMACHC PRDX1 CCDC163 RPS15AP10
GPR88 HSP90B3P DAB2 ZZZ3 TNFRSF11B EXTL2 FOXD3 GNG12 PLXNA1 MIR4711 ZAR1L RPL5 IL23R GUSBP4 POM121L14P PDX1 MIR137 MIR2682 RWDD3 LINC00543 DIPK1A SRSF5 CDX2 DBT SNORA66
MYSM1 EDN2 B3GLCT SLC44A3 TRIM33 FOXO6 KATNAL1 SLC1A3 RNU6-64P ATP5F1EP2 BRCA2 ZMYND12 PPCS ALG14 LOC100293211 VCAM1 SCMH1 ABCD4 LAMTOR5 CBY3 STK10 ADAM6 FAM30A TEX26-AS1 MOV10
PPM1J RHOC LINC01349 PABPC4 COL24A1 KYAT3 RBMXL1 CNN3 NCOA4 C9 MIR1262 ABCA4 LOC729915 TEX26 MEDAG SLC30A7 SPTB RFWD3 LOC643355 DNAI4 LRRC39 RICTOR EEFSEC UBE2U DPPA2
DPPA4 SNORA55 UBTD2 CCDC177 ISY1 ISY1-RAB43 CDC14A COL6A5 SNORA74B NUP210P1 RTCA-AS1 TAFA3 TRMT13 ATP6V0E1 FYB1 MAMDC2 COPG1 VRTN PKN2 GBP3 FLJ31662 DYNLT5 FABP6 MIR4447 SPATA31J1
NOP2 CNBP MYLK CHST13 RAB43 ST7L MIR3116-2 MIR3116-1 VSX2 TLCD4-RWDD3 LINC00423 PLEKHD1 SHLD2P3 CHD4 LOC100127974 SCARNA11 STARD13-AS UROC1 SF3B2 VAC14 RHOB RIMKLA DOCK2 IL34 HEYL
TTLL5 ERG28 CCNJL MIR103A1 MIR103B1 PANK3 BARHL2 RPL26L1 WDR25 ZNF644 WNT2B LOC149351 LOC100129046 CAPZA1 SLC10A1 DPH5 LINC00901

Gene set: KYSE-270
disease: carcinoma, squamous cell (Cell Line Ontology, CLO_0007131)
